Organism: Homo sapiens
Source: MSigDB 2026.2.Hs, Human Phenotype Ontology

Members (8):
- SMOC1 (SPARC related modular calcium binding 1)
- SALL1 (spalt like transcription factor 1)
- SLC26A2 (solute carrier family 26 member 2)
- HOXD13 (homeobox D13)
- MAP3K20 (mitogen-activated protein kinase kinase kinase 20)
- POR (cytochrome p450 oxidoreductase)
- HOXA13 (homeobox A13)
- FGF9 (fibroblast growth factor 9)

Gene set: HP_METATARSAL_SYNOSTOSIS
Metatarsal synostosis
Exact source: HP:0001440
